Organism: Xenopus laevis
Source: Gene Ontology annotations
Aspect: biological process
Evidence codes: IEA electronic annotation

Genes annotated directly (1):
- celsr2.L (cadherin EGF LAG seven-pass G-type receptor 2 L homeolog): acts upstream of or within, IEA

Further genes annotated to more specific terms (11):
- app.L (amyloid beta precursor protein L homeolog)
- cdh2.L (cadherin 2 L homeolog)
- fgf13.L
- fgf9.S
- fto.L (FTO alpha-ketoglutarate dependent dioxygenase L homeolog)
- il11ra.L (interleukin 11 receptor subunit alpha L homeolog)
- jup.S (junction plakoglobin S homeolog)
- plaa.S (phospholipase A2-activating protein S homeolog)
- plxna3.L (plexin A3 L homeolog)
- plxna4.L (plexin A4 L homeolog)
- plxna4.S (plexin A4 S homeolog)

GO term: regulation of developmental growth
Any process that modulates the frequency, rate or extent of developmental growth.
Identifier: GO:0048638
Parent terms: is a regulation of growth; is a regulation of developmental process
Regulates: regulates developmental growth
Child terms with annotated genes: regulation of axon extension (5); regulation of multicellular organism growth (2); regulation of skeletal muscle tissue regeneration (1); regulation of organ growth (1); positive regulation of developmental growth (5); negative regulation of developmental growth (1); regulation of collateral sprouting (1); regulation of dendrite extension (1)
